Gene set: T98G
Species: Homo sapiens
Database: Harmonizome dataset CCLE Cell Line Gene Expression Profiles
Description: A immortal human brain-derived cell line cell that has the characteristics: Human cell line derived from glioblastoma multiforme (Caucasian). Hyperpentaploid chromosome count. TKG0471(Deposited from Tohoku Univ.). (Cell Line Ontology, CLO_0050636)
Set type: cell line
Association: gene-cell line associations by differential expression of gene across cell lines
Measurement: gene expression by microarray

High expression (134):
FKBP7, PDGFD, CCL8, IGFBP5, GLDN, PLPP1, SLC47A2, NFE2L2, GABRA2, POM121L9P, RARB, PDE5A, ANKIB1, TMEM52B, TRIM4, LINC00475, ARMC9, PLEKHA3, RBM48, LOC100506797, C1R, FOXF1, EPHX1, COL6A3, FOXF2,
SYNDIG1, TALDO1, BET1, SNX18, COLEC12, TMEM138, CXCL12, GMPPA, TNS3, S1PR3, KRIT1, TMEM130, CYB561A3, FTL, LAMB4, PACRG, C1S, MMP2, WNT5A, LAMB1, PTGR1, CYTL1, ASB5, TP53TG1, EPHA4,
PKD1L1-AS1, SOST, ACE, SOBP, CTSF, ABCC1, RALY, KLRF1, PTGFR, CCN4, APOBEC3F, SLC12A8, PNPLA3, LOC642852, CLSTN2, ZKSCAN5, ITGA8, VAMP5, ZNF295-AS1, HARS2, ANGPT1, VPS50, KIF26B, F2RL2, NPAS3,
SOCS5, TUB, NYAP2, ACVRL1, ARHGAP28, CIRSR, C1RL, PCDH18, SHISA4, TNFRSF11B, COL1A2, ALDH3A2, IRX1, ST3GAL1, TMEM132B, GATAD1, FKBP10, LYPD1, TSLP, FAM20C, CSF1, SGCE, IFT70A, ABCC4, PI15,
RNF175, PDGFRB, MAP3K14, MPPED2, IFITM10, ZC3H7B, TANC1, SECTM1, SUSD2, TKT, KCNE4, TBXAS1, SLC4A7, ELL2, IL17RC, AGPS, VIT, TIPARP, LOC401052, LOC100506325, SLC7A11, PFKL, SLC39A7, FAM43B, SCN4B,
CMBL, MRPS6, HHIPL2, ZNF655, ASB16, NFIX, NCK1, KCNH1, PGD

Low expression (102):
KCNJ10, C19orf81, CDH9, FCRL2, SUPV3L1, PNLIPRP2, EML2, INO80, STK38L, ZNF300P1, RERGL, NSMCE4A, ZNF620, MYO3B, USP3, C6orf163, RASAL3, STK26, DNPH1, SSTR5, RDH13, IRAK1BP1, PRG4, TNNI1, SLC6A11,
LYSMD4, ZNF518A, EPHB6, NIPSNAP1, DORIP1, GABRG3, ELOA2, PRPF39, KRT14, QNG1, STAT5A, MAP1LC3C, CFAP43, CYP4F8, VSIG4, BIRC7, AREL1, NETO2, KIF2B, LOC340107, SPINK4, RANBP17, TMEM87A, FAF1, HFM1,
CAPN3, AOC2, SPRYD3, STPG1, HDDC3, BAHD1, MROH2B, SPO11, TTC27, IMMP2L, ZFAND4, RALGAPA1, MGA, GLIPR1L1, SRSF12, LVRN, DYRK2, NEGR1, F10, SERP2, GBP6, ZBTB39, NDUFV3, TRAV23DV6, CNR1,
PDE11A, SLC12A6, LMO1, ZDHHC21, SNHG8, ZFYVE19, RPAP1, HSD17B12, RFK, LOC401463, SLITRK5, CAPN12, ZNF526, ABCG5, MIS18BP1, TNNI3, WNT9B, PPP4R3A, MESP2, ZNF90, OR2H2, BTAF1, LINC00540, TLR8-AS1, CDKN2C,
PTER, PLA2R1
